Organism: Homo sapiens
Source: Enrichr library Azimuth 2023
Set type: marker genes of a cell type
Resource: https://azimuth.hubmapconsortium.org/

Genes (9):
- ADAMTS18 (ADAM metallopeptidase with thrombospondin type 1 motif 18)
- CLVS1 (clavesin 1)
- CRB1 (crumbs cell polarity complex component 1)
- FAM184B (family with sequence similarity 184 member B)
- GALNT13 (polypeptide N-acetylgalactosaminyltransferase 13)
- ILDR2 (immunoglobulin like domain containing receptor 2)
- LGR4 (leucine rich repeat containing G protein-coupled receptor 4)
- RP11-89K21.1
- SORCS1 (sortilin related VPS10 domain containing receptor 1)

Gene set: Fetal Development-L2-Eye-Retinal Progenitors And Muller Glia
